Organism: Rattus norvegicus
Source: Rat Genome Database Pathway Ontology annotations
Evidence codes: ISO sequence orthology

Genes annotated directly: ISO from SMPDB (11):
Anpep, Casp7, Gclc, Gclm, Ggct, Ggt6, Gpx1, Gsr, Gss, Gsto2, Oplah

Pathway: glutathione synthase deficiency pathway
A condition resulting from alterations in the glutathione biosynthesis pathway.
Identifier: PW:0002019
Synonyms: pyroglutamic aciduria pathway
Parent terms: is a inborn error of amino acid metabolism pathway
